# tirilazad

Organism: Homo sapiens
Source: DrugCentral

Targets (11):
- ADRA2C (adrenoceptor alpha 2C): pKi 5.94; gpcr
- ADRB2 (adrenoceptor beta 2): pKi 4.807; gpcr
- EGFR (epidermal growth factor receptor): pIC50 4.69; kinase
- FYN (FYN proto-oncogene, Src family tyrosine kinase): pIC50 5.952; kinase
- HRH2 (histamine receptor H2): pKi 4.857; gpcr
- HTR2A (5-hydroxytryptamine receptor 2A): pKi 6.243; gpcr
- HTR2B (5-hydroxytryptamine receptor 2B): pKi 4.929; gpcr
- HTR2C (5-hydroxytryptamine receptor 2C): pKi 6.425; gpcr
- LCK (LCK proto-oncogene, Src family tyrosine kinase): pIC50 4.802; kinase
- MAPK14 (mitogen-activated protein kinase 14): pIC50 5.13; kinase
- MAPK3 (mitogen-activated protein kinase 3): pIC50 4.789; kinase
